MP_ABNORMAL_MUSCLE_FIBER_MITOCHONDRIAL_MORPHOLOGY
Mus musculus, MSigDB 2026.2.Mm, Mammalian Phenotype Ontology

any structural anomaly of the semiautonomous, self replicating organelles in muscle fibers

Exact source: MP:0014342

Members (54):
mt-Rnr2 Ryr2 Aars1 Cav2 Micu2 Cacna1s Pparg Vcl Mtm1 Mpv17 Cisd3 Immt Opa1 Ecsit Slc8a1 Sod2 Ppara Ryr1 Hexim1 Abl1 Acadvl Erp44 Ppargc1b Dguok Atpaf1
Pptc7 Pten Ptcd2 Stim1 Dst Mto1 Cmtm3 Capn3 Pnpla2 Dnm1l Tecrl Lmod2 Vegfa Chchd10 Sucla2 Lep Mrtfa Mterf2 Cdk5rap1 Tk2 Serac1 Vdac3 Bcl2l13 Ano5 Hey2
Hdac2 Orai1 Adgrg6 Des
